Organism: Rattus norvegicus
Source: Rat Genome Database disease ontology annotations
Evidence codes: ISO sequence orthology; ISS sequence or structural similarity

Genes annotated directly (41):
- Actg1 (actin, gamma 1): ISO from ClinVar PMID:13680526
- Adamts1 (ADAM metallopeptidase with thrombospondin type 1 motif, 1): ISO from ClinVar
- Cabp2 (calcium binding protein 2): ISO from ClinVar PMID:24033266
- Ccdc50 (coiled-coil domain containing 50): ISO from ClinVar PMID:24033266
- Cdh23 (cadherin-related 23): ISO from ClinVar PMID:17850630
- Cgn (cingulin): ISO from ClinVar PMID:25741868
- Cldn9 (claudin 9): ISO from ClinVar PMID:25741868
- Col11a2 (collagen type XI alpha 2 chain): ISO from ClinVar PMID:25741868
- Dcdc2a (doublecortin domain containing 2a): ISO from ClinVar PMID:25601850
- Dmxl2 (Dmx-like 2): ISO from ClinVar PMID:25741868
- Gas2 (growth arrest-specific 2): ISO from ClinVar
- Gipc3 (GIPC PDZ domain containing family, member 3): ISO from ClinVar PMID:25741868
- Gjb2 (gap junction protein, beta 2): ISO from ClinVar PMID:10049954; ISO from ClinVar PMID:23826813
- Gjb3 (gap junction protein, beta 3): ISO from ClinVar PMID:25741868
- Gjb6 (gap junction protein, beta 6): ISO from ClinVar PMID:25741868
- Kcnq4 (potassium voltage-gated channel subfamily Q member 4): ISO from ClinVar PMID:10025409
- Klc2 (kinesin light chain 2): ISS from MouseDO
- Lars2 (leucyl-tRNA synthetase 2, mitochondrial): ISO from ClinVar PMID:23541342
- Loxhd1 (lipoxygenase homology PLAT domains 1): ISO from ClinVar PMID:19732867; ISO from ClinVar PMID:24033266
- Met (MET proto-oncogene, receptor tyrosine kinase): ISO from ClinVar PMID:25941349
- Mitf (melanocyte inducing transcription factor): ISO from ClinVar PMID:20127975
- Mpdz (multiple PDZ domain crumbs cell polarity complex component): ISO from ClinVar PMID:28492532
- Msx1 (msh homeobox 1): ISO from CTD PMID:27356075
- Myo15a (myosin XVA): ISO from ClinVar PMID:16199547
- Myo6 (myosin VI): ISO from ClinVar PMID:12687499
- Myo7a (myosin VIIA): ISO from ClinVar PMID:10094549
- Otoa (otoancorin): ISO from ClinVar PMID:24033266
- Otof (otoferlin): ISO from ClinVar PMID:10903124
- Otogl (otogelin-like): ISO from ClinVar PMID:16199547
- Pcdh15 (protocadherin related 15): ISO from ClinVar PMID:25741868
- Pou3f4 (POU class 3 homeobox 4): ISO from ClinVar PMID:24033266
- Ppip5k2 (diphosphoinositol pentakisphosphate kinase 2): ISS from MouseDO
- Strc (stereocilin): ISO from ClinVar PMID:22147502
- Syne4 (spectrin repeat containing nuclear envelope family member 4): ISO from ClinVar PMID:23348741
- Tbc1d24 (TBC1 domain family, member 24): ISO PMID:26371875
- Tgfa (transforming growth factor alpha): ISO from CTD PMID:27356075
- Tgfb3 (transforming growth factor, beta 3): ISO from CTD PMID:27356075
- Tmc1 (transmembrane channel-like 1): ISO from ClinVar PMID:16134132; ISO from ClinVar PMID:16287143; ISO from ClinVar PMID:18616530
- Tmprss3 (transmembrane serine protease 3): ISO from ClinVar PMID:11907649
- Ush2a (usherin): ISO PMID:23767834
- Wfs1 (wolframin ER transmembrane glycoprotein): ISS from MouseDO

Further genes annotated to more specific terms (138):
Abcc1, Adcy1, Adgrv1, Afg2b, Aifm1, Atoh1, Atp11a, Atp2b2, Atp6v1b1, Bdp1, Bsnd, C20h10orf105, Camk2a, Camk2b, Cat, Cd164, Cdc14a, Ceacam16, Cep135, Cib2, Cldn14, Clic5, Clrn2, Coasy, Coch,
Col11a1, Col4a6, Coq8a, Cryl1, Crym, Diablo, Diaph1, Diaph3, Dspp, Dysf, Ecscr, Eif4ebp3, Elmod3, Epha10, Eps8, Eps8l2, Espn, Esrp1, Esrrb, Eya4, Fmn1, Foxi1, Gab1, Gjb4, Gpr156,
Gprasp2, Gpsm2, Grap, Greb1l, Grhl2, Grxcr1, Grxcr2, Gsdme, Gsk3b, H1f4, Hgf, Homer2, Ildr1, Kars1, Kcnj10, Kifbp, Kitlg, Lhfpl5, Lmna, Lmx1a, Map1b, Marveld2, Mcm2, Mettl13, Minar2,
Mir96, Mpzl2, Msrb3, Myh14, Myh9, Myo1a, Myo3a, Nars2, Nlrp3, Osbpl2, Otog, P2rx2, Pax3, Pde1c, Pdzd7, Pi4kb, Pjvk, Pkhd1l1, Pls1, Pnpt1, Pou4f3, Prps1, Ptprq, Rab33a, Rai1,
Rdx, Rest, Ripor2, Ror1, S1pr2, Serpinb6a, Sirt3, Six1, Slc12a2, Slc17a8, Slc26a4, Slc26a5, Slc44a4, Slc52a2, Smpx, Spns2, Stx4, Tecta, Thoc1, Tjp2, Tmem132e, Tmem43, Tmie, Tmtc4, Tnc,
Togaram2, Tprn, Trio, Triobp, Trmu, Trpv4, Trrap, Tspear, Ush1c, Ush1g, Usp48, Wbp2, Whrn

Disease: nonsyndromic deafness
An auditory system disease that is associated with permanent hearing loss caused by damage to structures in the inner ear and/or the middle ear, which is not associated with other signs and symptoms.
Identifier: DOID:0050563
Synonyms: isolated deafness; Nonsyndromic Hearing Impairment; Nonsyndromic Hearing Loss; nonsyndromic hearing loss and deafness; undifferentiated deafness
Parent terms: is a Deafness
Child terms with annotated genes: autosomal dominant nonsyndromic deafness (72); autosomal recessive nonsyndromic deafness (106); X-linked nonsyndromic deafness (9); drug-induced hearing loss (6); Nonsyndromic Deafness, Modifier 1 (1)
